# arginine N-methyltransferase activity

Organism: Macaca mulatta
Source: Gene Ontology annotations
Aspect: molecular function
Evidence codes: IEA electronic annotation

Enables the transfer of a methyl group from S-adenosyl-L-methionine to an amino group of an arginine residue.

Genes annotated directly (1):
- PRMT1 (protein arginine methyltransferase 1): enables, IEA

Further genes annotated to more specific terms (12):
A0A1D5RB22, CARM1, FBXO11, METTL23, NDUFAF7, PRMT2, PRMT3, PRMT5, PRMT6, PRMT7, PRMT8, PRMT9

Identifier: GO:0016273
Parent terms: is a N-methyltransferase activity; is a S-adenosylmethionine-dependent methyltransferase activity
Child terms with annotated genes: protein-arginine N-methyltransferase activity (13)
